# pituitary adenoma 1

Organism: Rattus norvegicus
Source: Alliance of Genome Resources disease annotations
Evidence codes: IEA electronic annotation

A pituitary adenoma characterized by different types of familial or sporadic pituitary adenomas that has material basis in heterozygous mutation in AIP on chromosome 11q13.2.

Associated genes (1):
- Aip (AHR interacting HSP90 co-chaperone): implicated via orthology, IEA based on AIP (Hsa)

Identifier: DOID:0112009
Synonyms: AIP-RELATED DISORDERS; PITA1; pituitary adenoma 1, multiple types
Parent terms: is a pituitary adenoma
